GO term: vesicle localization
Species: Macaca mulatta
Database: Gene Ontology annotations
Description: Any process in which a vesicle or vesicles are transported to, and/or maintained in, a specific location.
Identifier: GO:0051648
Synonyms: cytoplasmic vesicle localization; establishment and maintenance of vesicle localization; vesicle localisation
Parent terms: is a organelle localization
Child terms with annotated genes: secretory granule localization (13); establishment of vesicle localization (72); pigment granule localization (10); synaptic vesicle localization (40)
Aspect: biological process
Evidence codes: IEA electronic annotation

Genes annotated directly (1):
- MYO1A (myosin IA): involved in, IEA

Further genes annotated to more specific terms (84):
PCLO TRAK2 KIF16B MREG AP3D1 BLOC1S6 MX1 SYNDIG1 DYNC1I1 UNC13B TMEM230 F7A2P7 TESK1 TSG101 VPS33A KIF5A VAMP7 DTNBP1 BLOC1S3 KIF5C SYN3 LIN7A NDE1 COPS5 FNBP1L
UNC13C A0A1D5QGH4 EPHX4 KIF1A CDH2 IKBKG KIFC2 CLN3 CADPS2 AP3M1 FYCO1 AP3B1 AP3M2 STXBP3 SYN2 SYT11 DNM3 SNCA GPR143 ACTN4 CTNNB1 RAB1A CCDC186 BSN SNAP25
LOC114675039 SYN1 AP3S1 PPFIA2 LIMK2 KIF1B BICDL2 SPG11 TRAK1 DNM2 RAB3A DNM1 CADPS NLGN1 PDZD11 RAB11B RAB17 F6UKE7 STXBP2 AP3B2 LIN7B KIF5B HTT RAB11A UNC13A
NDEL1 MYO5A CDK5 SNAPIN OPN3 KIF1C MX2 TRIM46 STXBP1
